Organism: Danio rerio
Source: Alliance of Genome Resources disease annotations
Evidence codes: IEA electronic annotation

Associated genes (1):
- fig4a (FIG4 phosphoinositide 5-phosphatase a): implicated via orthology, IEA based on FIG4 (Hsa), FIG4 (Sce), Fig4 (Mmu)

Disease: Yunis-Varon syndrome
A syndrome characterized by skeletal defects, including cleidocranial dysplasia and digital anomalies, and severe neurologic involvement with neuronal loss. Enlarged cytoplasmic vacuoles are found in neurons, muscle, and cartilage. It is usually lethal in infancy and has material basis in homozygous or compound heterozygous mutation in the FIG4 gene on chromosome 6q21.
Identifier: DOID:0060589
Synonyms: cleidocranial dysplasia-micrognathia-absent thumbs syndrome; cleidocranial dysplasia with micrognathia, absent thumbs, and distal aphalangia; YVS
Parent terms: is a autosomal recessive disease; is a cleidocranial dysplasia; is a ectodermal dysplasia; is a syndrome; is a Micrognathism; is a Congenital Limb Deformities
